Organism: Homo sapiens
Source: ChIP-Atlas target genes
Method: ChIP-seq peaks within 1 kb of the transcription start site, averaged over public experiments; at most 1,000 genes are listed

Genes ranked by mean peak score (1000):
NPAS4, MTRNR2L2, XKR7, IQSEC3, MTRNR2L8, HTR5A, PCK1, ITIH3, RAB37, CELSR3, GLRA1, L1CAM, LONRF3, IPO4, CPLX2, PRMT5, ABCC6, IRF9, NME1-NME2, NME1, RANBP3, CWC25, DTD2, MED23, H4C12,
ANKRD40, SNRPB2, NEURL2, CTSA, NR1D1, CHGB, FASTKD1, NOL10, ARL6IP1, TMEM242, DDX18, RABGGTA, MSI2, LEO1, NOL11, FRG1, IFT38, TIGD1, EIF4E2, IKZF3, KANSL3, MRPL3, RPL27, POLR3E, PSMD3,
H4C11, TMEM101, RWDD1, NSFL1C, SLC7A6OS, PRMT7, CCL20, VTA1, SPOP, NMBR, MRPL44, MFF, PCNA, UCKL1, MRPL45, NSUN5, SLC25A21, SLC45A4, POLR2J3, DCP1A, PPARD, AAR2, TINF2, ALG1, SRSF2,
MFSD11, PMS2, MRPS15, MDP1, AIMP2, TRAPPC6B, TMA16, BARHL1, SSNA1, PET117, KAT14, ANAPC2, INTS12, GSTCD, SAYSD1, NOB1, SMARCD2, DHX8, SCAND1, NOL7, CSTF1, AURKA, FAM177A1, ZBTB45, SPNS1,
PLEKHM3, WDR35, RABL2B, BAIAP2, STAT1, FANCL, ASNSD1, ASDURF, NUBP1, CCDC107, BMAL1, LOC112694756, ZC3H6, RNF130, FAM107B, SLC39A3, GTF2H2C_2, GTF2H2C, CYCS, CSTPP1, EIF4A3, TM9SF1, ABCF1, RPL10A, CDK5RAP1,
OSGEPL1, SCRT2, SNX11, SF3B6, RPS7, FAM228B, RSPH3, RAB5IF, ALG10B, ACBD4, NUF2, TSSC4, OXA1L, GDAP1L1, EPHA10, EFTUD2, DRG2, DNAAF19, SSBP1, RPL31, ANKAR, ZSCAN12, ZNG1A, ZNF337, SCRT1,
BRMS1L, SLC30A6, RETSAT, PSMF1, PIM1, E2F6, SLX1B, SLX1A, SF3A3, RALGAPB, BOLA2B, BOLA2, ALG10, MYH7B, MARS1, GSS, ARHGAP9, AATF, RMND1, POLR1H, GCFC2, DCPH1, SPSB3, ARFGAP2, PRICKLE4,
HEXA, HECTD1, G2E3, FRS3, SMARCAL1, PSMC4, HIF1AN, ATRN, DENR, CCDC150, SRP54, SHANK2, SCFD1, ANKRD36, ZER1, MTX2, RNASEH1, MAPK14, BOLA2-SMG1P6, MRPS23, COPS8, TPX2, STX16, SNX17, EIF2B4,
CHRNB2, C18orf21, NUP107, KRI1, NAT10, ZSWIM1, XRCC5, SNRPB, PPP6R1, PPIL3, NIF3L1, NDUFS7, ZCCHC3, TTC31, PEX3, CCDC142, ADAT2, TPD52L2, PSMA6, PAK1IP1, C6orf52, DYNLT2, SCGN, ERMARD, DPY30,
PSME3, PIGF, NOC3L, CRIPT, STX18, NEU4, PPIL1, TMEM14A, CPPED1, SRFBP1, RRN3, LHFPL5, UQCC1, OVCA2, HEATR5A, GINS1, FCF1, AREL1, G6PC1, TCFL5, PEX39, ZNF343, SMIM29, KAT5, FAM227B,
DTWD1, HES3, CWC22, NAE1, GDAP1, CDADC1, THAP5, EAPP, DNAJB9, CHD1, UBE2Q1, TRPC4AP, TMC7, PRKCE, PPP1R3C, ANXA4, AAK1, RAD50, EDEM2, TOMM5, RAE1, MIPOL1, AARS2, IFT70A, DDX41,
MICOS13, HSD11B1L, UNC80, CCDC92B, MST1L, H4C3, GRPEL2, KLHL7, ZNF286A, ZNF180, TTC33, MCOLN1, ZNF335, WDR74, SURF6, CDC27, ZC3H13, MAPK8IP2, KCTD5, TRMT6, MCM8, HM13, VPS52, TUFM, SH2B1,
RPS18, AURKAIP1, TRA2A, NPPB, NAGA, JMJD1C, IARS1, TOR2A, SPHK2, RPL18, CCNL1, ATR, PRORP, PPP2R3C, PFDN4, MRPL40, HIRA, UQCC6, AP5S1, USP17L20, USP17L18, USP17L11, SRSF7, SLC35A3, PBK,
NR1H2, MOB4, MITD1, GEMIN2, SKIC2, NELFE, NDC80, METTL4, MPHOSPH10, MCEE, TSLIG3A, TJAP1, SF3B5, MTF2, LSM2, EIF2D, AP3B1, TMEM186, RBBP5, PMM2, UGGT1, PALB2, MIA2, HSD3B7, DCTN5,
BIRC2, USP45, TMEM230, SLC35F5, RBM28, GNG4, CYP20A1, COX7A2, WWOX, UNC50, TTI2, NDUFAF5, MTERF1, MORN2, ESF1, DYNLRB2, DHX57, COA5, CLASP1, VMA12, SST, POLDIP2, OSBPL8, ORC4, MBD5,
KIF18B, IL18R1, IDH3B, DSN1, CHCHD5, TEX14, RAD51C, LUC7L, ZNF862, ZNF484, USP40, RPS15, PSMC5, NSA2, GFM2, FTSJ3, CASP8, THOC3, SUDS3, SEC22B, HNRNPA1L2, C8orf82, MNAT1, EIF3F, DDX1,
COMMD4, CIMIP6, TDRD7, STMN3, MTIF2, GOT2, ZNF721, PIGG, PABPN1, CEBPZ, AP1G2, ZNFX1, IFT56, NCKAP1, MRPL19, MAVS, KNOP1, KIZ, ZGPAT, STK25, PPM1D, HBQ1, EXOSC9, DYNC2LI1, COQ10B,
C10orf88, ARFRP1, UQCC2, TRIP4, SUGCT, SGF29, SEC23B, NR1D2, NKIRAS1, NCOA5, MPLKIP, H4C4, DNTTIP2, ZNG1B, ZNF23, PRPF6, MRPL58, KCNK12, CCDC88A, ZNF573, RETREG2, METTL9, LYRM2, KRR1, GTF3C3,
EBAG9, CNPPD1, SMG8, SCRN3, PHOSPHO2, MRPL52, INTS2, E2F4, DDX47, CIRSR, CFAP210, ARHGAP5, RNFT1, NUP85, NHLRC1, EIF3D, XRN2, USP30, RTEL1, PNN, KBTBD6, ITGB3BP, FAHD2A, EFCAB7, DNAJC24,
DIS3L2, DCDC1, ZNF14, UBFD1, RMDN2, HOMEZ, GZF1, EIF1B, EARS2, CMTR1, ZNG1E, ZNG1C, UQCC4, VPS16, TTC23L, TMEM18, RPL3, RFC3, RBM42, PCED1A, OGDHL, MRPS18C, HELQ, DHRS4, TRAPPC5,
TM9SF4, TM2D3, RUSF1, NRSN1, NAGK, HBS1L, DHDDS, COPS7B, CMTR2, CCNC, STK4, RPS27L, RAMAC, ETAA1, ZNF593, RIOK1, NTSR2, MRPS26, LRWD1, HINT3, DSCC1, CLN3, CAGE1, C1orf232, ALKBH4,
ZNF232, TAF1B, SIKE1, RPGRIP1L, PMS1, PARPBP, ORMDL1, NUP37, FTO, CYBC1, ZNF221, USP42, TOB2, PERCC1, KBTBD7, IPO13, H4C15, H4C14, GPN1, F10, CCDC121, CARMIL3, ALKBH3, ADAM15, ZNF473,
VRK3, TTC32, THUMPD3, TFPT, TBK1, RPS10-NUDT3, RPS10, PRPF31, POLR3D, POLK, H4C2, FMNL3, EIF2S2, CERT1, ARIH1, ANKS4B, POLR2M, MANBAL, KLHL20, GINS3, FGA, COG7, CIAO2B, CES2, ZNF567,
ZKSCAN8, TBCD, SMN2, SMN1, RPUSD4, RIDA, POP1, SIRAL1, C16orf46, BSDC1, ATOH7, APBA1, ANKRD17, ZNF529, WASHC2C, TMEM182, TAF1C, RFC1, RBSN, SLC67A2, HAUS4, AASDH, VCPKMT, UEVLD, TSEN15,
TOR1AIP1, SLC25A13, RPL38, LUC7L2, KIF16B, GSTA4, GNPDA2, GMNN, GALM, DNAJC19, CREBZF, COMMD2, BOD1L1, ZNF554, USP20, TPRKB, SUPT3H, SIRT6, RPS20, LEMD3, GTF2H4, DNAJA3, COIL, C9orf78, BRAP,
ANKRD24, ACAD10, ZNF26, UTP11, UCHL3, RPS15A, RBM45, RARS1, PPP2R3B, POMZP3, NFATC4, MRPL27, HEATR5B, GPATCH11, EME1, EIF3C, DPH7, COQ7, COMMD6, XRRA1, WDR36, TBC1D19, SPCS2, SMIM26, RALGAPA1,
PPIG, NUP35, NARF, MRPL55, CILK1, ZNF487, ZNF292, VCL, TTK, TMEM209, TMED10, SNX29, SDCBP2, POLR2C, PMPCB, NT5DC1, MECR, FASTKD2, ZNF420, UFSP2, TRNAU1AP, NFE2L2, N4BP2L2, MTMR2, MED20,
KATNA1, BYSL, ZNF138, SKIC8, TIMM23, TIMM22, SLC25A3, SLC25A10, RNF146, MTFR2, METTL2A, INO80B, EXOC6B, CEP126, ZFP1, TRAK2, STRADB, RPL37, RPL23, PLS1, PDCL3, MRPS18A, EIF3E, DEF6, CD274,
TRUB2, TRMO, SUPT16H, SNRNP200, SERINC3, RBM19, RAD54L2, PCOTH, NGDN, MOCS3, MIPEP, MAGOHB, KAAG1, HPCA, HDDC2, HADHB, HADHA, H3C3, H1-4, EIF3G, DPM1, DCDC2, COQ4, CDKN2B, C2orf42,
BLOC1S5, ACY1, ACAD9, ZNF451, ZBTB35, ZKSCAN2, RPTOR, ORC2, MRTFB, KDM3A, KCTD14, IWS1, HDAC5, DUS1L, ATP5MC2, ASB6, APMAP, AMZ2, ZSCAN31, TOMM70, RRBP1, RPS3, RPL5, LNP1, FBXO33,
DNAH7, DEPDC1, ATP5MF-PTCD1, ATP5MF, AGPS, WDR55, TIMM21, SNRPD1, SMC2, PREPL, MRPL12, METTL2B, MARCHF7, GMCL1, FBXO15, EIF2B3, CUL5, CCDC28A, CAMKMT, ARSB, ZCWPW2, XPO5, UTP3, TTC5, TOMM34,
TMX4, SP7, RPS29, RPL6, R3HCC1, POLH, PNPT1, PCNP, NARS1, NANP, MBIP, LGALS3BP, DR1, CZIB, CC2D1A, C8orf76, BRME1, AZI2, ANKRD39, ZNF770, ZNF165, WDPCP, TXNL4B, TUBE1, TMTC3,
SYNRG, SLC39A6, SCAMP5, PGGT1B, NUP205, MPHOSPH6, MDH1, KIFC1, ING4, FAM229B, FAM161A, EEF2KMT, DHX38, DHX16, CNEP1R1, CHMP1B, CEP290, CDCA7, ZNF76, VPS9D1, UBOX5, SRSF11, SLC35A1, SEC14L1, PPP3CB,
PDCD11, NBPF1, LRRC40, KLHL9, GSPT1, FASTKD5, FAM149B1, ECD, DUS3L, ATP5MK, ATIC, ATG5, ARL13B, ACTR5, ZNF300, TCTN3, SUMF2, STOML2, SPRTN, RWDD3, RPS3A, RPL12, RFC4, NXF1, METTL6,
LRSAM1, KDSR, EXOC8, EAF1, DNAH14, DCAF12, CD2BP2, C14orf119, ACIN1, ZSCAN22, ZNF219, ZBTB26, ZAR1L, VPS26B, TRMT10C, SRARP, SDR39U1, RTTN, ROMO1, PRKN, PACRG, NFS1, NCAPD3, METTL5, MCM9,
MATCAP2, DUS4L-BCAP29, DUS4L, COG5, CHST14, CENPA, BRCA2, AP1G1, ZNF133, ZKSCAN3, YTHDF3, THADA, STX17, SRSF3, SRD5A1, SP140L, RPP21, RGL2, RABGGTB, PHF1, PCNX4, NET1, KDM8, HNMT, HERPUD1,
FER, FBXW8, EPM2A, CRELD2, CEP295, ARMH3, ALG12, AKAP1, YIPF4, TSG101, TOMM20, TNS1, TAF3, SLX4IP, RRP15, RIPK1, PRKRA, PNO1, PJVK, NCBP3, MIS12, DNAAF11, KIFBP, GTPBP8, GOLGA4,
EMC9, DERL2, CRNKL1, CFAP61, ANKEF1, ZFR, ZCCHC4, ZBED8, WDR11, UBQLN4, SIRT5, SETD6, OS9, NPHP1, LAMTOR2, GHDC, GATAD2A, CDKAL1, PHAF1, ANAPC1, ZNF250, TATDN3, RBBP8, PIKFYVE, PDE12,
NSL1, NRAS, NDUFS3, MSL2, MED30, LANCL1, KPNA5, KBTBD4, FBXO30, ERLEC1, EIF3L, DUSP11, DHRS4L2, CPS1, COA3, CNTD1, CCN2, CCDC59, ATP6V0D1, ASB3, ANKRD54, ALKBH2, YAE1, SOD2, SEC11A,
RPL26L1, PRELID2, NDUFS4, INTS5, EIF3CL, DGAT1, DBR1, COPS4, C16orf95, BECN1, BCAS3, VAMP5, TRIM37, TMX3, SMIM13, PPP1CB, HEMK2, MTREX, MRPL4, HSPA1B, HERPUD2, FDXACB1, DHX29, CSNK1A1, CEP55

Factor: RORA (RAR related orphan receptor A)
